Phenotype: abnormal lens development
Species: Mus musculus
Database: Mouse Genome Informatics, Mammalian Phenotype annotations of single-gene genotypes
Description: aberrant formation of the transparent structure of the eye responsible for focusing light rays
Identifier: MP:0005545
Parent terms: is a abnormal eye development; is a abnormal lens morphology
Child terms with annotated genes: abnormal lens induction (17); fused cornea and lens (22); lens vacuoles (26); abnormal optic placode morphology (7)

Genes whose perturbation gives this phenotype (34):
- Abi2 (abl interactor 2): Abi2<tm1Pen>/Abi2<tm1Pen> PMID:15572692
- Casp3 (caspase 3): Casp3<tm1Flv>/Casp3<tm1Flv> PMID:15994297
- Casp6 (caspase 6): Casp6<tm1Flv>/Casp6<tm1Flv> PMID:15994297
- Cdkn1c (cyclin dependent kinase inhibitor 1C): Cdkn1c<tm1Kat>/Cdkn1c<+> PMID:19276117
- Cdkn2a (cyclin dependent kinase inhibitor 2A): Cdkn2a<tm1Rdp>/Cdkn2a<tm1Rdp> PMID:16620915
- Cgct (congenital cataract): Cgct/? PMID:5961700
- Clic5 (chloride intracellular channel 5): Clic5<jbg>/Clic5<jbg> PMID:29425878
- Cryge (crystallin, gamma E): Cryge<Elo>/Cryge<+>; Cryge<nz>/Cryge<nz> PMID:7035547; Cryge<Elo>/Cryge<Elo>; 4 more
- Fancd2 (Fanconi anemia, complementation group D2): Fancd2<em1Tzh>/Fancd2<em1Tzh> PMID:31078270
- Fanci (Fanconi anemia, complementation group I): Fanci<tm1.1Itl>/Fanci<tm1.1Itl> PMID:31219578
- Fgf9 (fibroblast growth factor 9): Fgf9<Aca12>/Fgf9<Aca12> PMID:21858205
- Foxe3 (forkhead box E3): Foxe3<dyl>/Foxe3<dyl> PMID:6373332; Foxe3<tm1Mjam>/Foxe3<tm1Mjam> PMID:16199865; Foxe3<dyl>/Foxe3<tm1Pca> PMID:17064680; 1 more
- Fzd5 (frizzled class receptor 5): Fzd5<tm1Mmt>/Fzd5<tm1Mmt> PMID:18489003
- Gja8 (gap junction protein, alpha 8): Gja8<tm1Paul>/Gja8<tm1Paul> PMID:9813099; Gja8<tm1(Gja3)Tww>/Gja8<tm1(Gja3)Tww> PMID:11786642; Gja8<Lop10>/Gja8<Lop10> PMID:11875045
- Gje1 (gap junction protein, epsilon 1): Gje1<Mhdaaey12>/Gje1<Mhdaaey12> PMID:18385072
- Grip1 (glutamate receptor interacting protein 1): Grip1<eb>/Grip1<eb> PMID:10974668
- Lctl (lactase-like): Lctl<tm1.1Gwis>/Lctl<tm1.1Gwis> PMID:29425878
- Lss (lanosterol synthase): Lss<em1Zhaol>/Lss<em1Zhaol> PMID:34926465
- Maf (MAF bZIP transcription factor): Maf<tm1Gsb>/Maf<tm1Gsb> PMID:10603348; Maf<tm1Glm>/Maf<tm1Glm> PMID:10097114; Maf<tm1Mym>/Maf<tm1Mym> PMID:10383433
- Med1 (mediator complex subunit 1): Med1<tm1Jkr>/Med1<tm1Jkr> PMID:11724781
- Mip (major intrinsic protein of lens fiber): Mip<Cts>/Mip<+>; Mip<Cts>/Mip<Cts>
- Myo10 (myosin X): Myo10<m1J>/Myo10<m1J> PMID:29229982
- oe (open eyelids): oe/oe
- Pax6 (paired box 6): Pax6<Sey>/Pax6<+> PMID:11481423; Pax6<Sey-Dey>/Pax6<+> PMID:103464; Pax6<Sey-Neu>/Pax6<+> PMID:11076764
- Pitx2 (paired-like homeodomain transcription factor 2): Pitx2<tm2Sac>/Pitx2<tm2Sac> PMID:10498698
- Pitx3 (paired-like homeodomain transcription factor 3): Pitx3<ak>/Pitx3<ak> PMID:4970465
- Prox1 (prospero homeobox 1): Prox1<tm1Gco>/Prox1<tm1Gco> PMID:10080188
- Pxdn (peroxidasin): Pxdn<mhdakta048>/Pxdn<mhdakta048> PMID:24895407
- Pygo2 (pygopus 2): Pygo2<tm1.2Xdai>/Pygo2<tm1.2Xdai> PMID:17458864
- Rax (retina and anterior neural fold homeobox): Rax<ey1>/Rax<ey1> PMID:6201404
- Rb1 (RB transcriptional corepressor 1): Rb1<tm1Tyj>/Rb1<tm1Tyj> PMID:12529408
- Sox1 (SRY (sex determining region Y)-box 1): Sox1<tm1Vep>/Sox1<tm1Vep> PMID:9512512; Sox1<tm2Vep>/Sox1<tm2Vep> PMID:15882093
- Tmem216 (transmembrane protein 216): Tmem216<em1Cya>/Tmem216<em1Cya> PMID:38261656
- Vsx2 (visual system homeobox 2): Vsx2<or-J>/Vsx2<or-J> PMID:827941; Vsx2<or-2J>/Vsx2<or-2J>

Further genes annotated to more specific terms (50):
Abcg2 Adam17 Agap1 Alm Bcar3 Bld Bmp4 Bmp7 Camsap3 Cat3 Cm Col4a1 Col4a2 Cryaa Cryga Crygd Csk Cubn Dcaf15 ec Egfr Ercc2 Gpr161 Idc kec1
lg Lhx2 Lim2 Mab21l1 Mab21l2 Mitf Msx2 Mycn Nhs Pfn1 Prrc2b Rab23 Rab24 Rnf168 Selenof Slc1a1 Smad2 Tbc1d20 Tcm Tfap2a Tgfb2 Ube3b Wt Zbtb4 Znrf3
